Organism: Homo sapiens
Source: DGIdb

Targets (7):
- CBX1 (chromobox 1): DTC
- FEN1 (flap structure-specific endonuclease 1): DTC
- KDM4E (lysine demethylase 4E): DTC
- POLB (DNA polymerase beta): DTC
- POLH (DNA polymerase eta): DTC
- POLI (DNA polymerase iota): DTC
- POLK (DNA polymerase kappa): DTC

Compound: TAXIFOLIN
